alkylbase DNA N-glycosylase activity
Xenopus tropicalis, Gene Ontology annotations

Catalysis of the reaction: DNA with alkylated base + H2O = DNA with abasic site + alkylated base. This reaction is the hydrolysis of DNA by cleavage of the N-C1' glycosidic bond between the target damaged DNA base and the deoxyribose sugar to remove an alkylated base, leaving an apyrimidinic or apurinic site.

Identifier: GO:0003905
Synonyms: alkylbase DNA glycosidase activity; DNA-3-methyladenine glycosidase II activity
Parent terms: is a DNA N-glycosylase activity
Aspect: molecular function
Evidence codes: IBA biological aspect of ancestor; IEA electronic annotation

Genes annotated directly (1):
- mpg (N-methylpurine DNA glycosylase): enables, IEA; IBA
